Organism: Homo sapiens
Source: Probes & Drugs

Targets (4):
- AVPR1A (arginine vasopressin receptor 1A): biochemical pActivity 5.54
- AVPR1B (arginine vasopressin receptor 1B): cellular pActivity 8.52
- AVPR2 (arginine vasopressin receptor 2): biochemical pActivity 6.35
- OXTR (oxytocin receptor): biochemical pActivity 6.55; cellular pActivity 6.26

Compound: D[Cha4,Orn8]VP
